GO term: phosphatidate phosphatase activity
Species: Drosophila melanogaster
Database: Gene Ontology annotations
Description: Catalysis of the reaction: a 1,2-diacylglycerol 3-phosphate + H2O = a 1,2-diacyl-sn-glycerol + phosphate.
Identifier: GO:0008195
Synonyms: phosphatidate phosphohydrolase activity
Parent terms: is a lipid phosphatase activity
Aspect: molecular function
Evidence codes: IBA biological aspect of ancestor; IEA electronic annotation; IMP mutant phenotype; ISS sequence or structural similarity

Genes annotated directly (6):
- CG11438 (uncharacterized protein): enables, IBA
- laza (lazaro): enables, IEA; ISS; IBA
- Lpin (Lipin): enables, IMP (part of positive regulation of phosphatidylinositol 3-kinase/protein kinase B signal transduction; part of positive regulation of insulin receptor signaling pathway) PMID:26490996; IMP PMID:34313336; IEA; IBA; 1 more
- mod(mdg4) (modifier of mdg4): enables, IEA
- wun (wunen): enables, IEA; IBA
- wun2 (wunen-2): enables, IEA; IBA; ISS PMID:11222152

Genes annotated directly: enables, ISS; IBA (4):
CG11425, CG11426, CG11437, CG12746
